Organism: Homo sapiens
Source: Enrichr library Rare Diseases AutoRIF Gene Lists
Set type: genes associated with a disease
Resource: https://amp.pharm.mssm.edu/geneshot/

Genes (68):
- LAMP2 (lysosome associated membrane protein 2)
- SMPD1 (sphingomyelin phosphodiesterase 1)
- SCARB1 (scavenger receptor class B member 1)
- CXCL12 (C-X-C motif chemokine ligand 12)
- CCL2 (C-C motif chemokine ligand 2)
- BOLL (boule RNA binding protein)
- MTOR (mechanistic target of rapamycin kinase)
- APOL1 (apolipoprotein L1)
- NF1 (neurofibromin 1)
- F2 (coagulation factor II, thrombin)
- GAL (galanin and GMAP prepropeptide)
- RAN (RAN, member RAS oncogene family)
- EGFR (epidermal growth factor receptor)
- STAR (steroidogenic acute regulatory protein)
- TG (thyroglobulin)
- SRF (serum response factor)
- MYH11 (myosin heavy chain 11)
- ACAT2 (acetyl-CoA acetyltransferase 2)
- CYP11A1 (cytochrome P450 family 11 subfamily A member 1)
- GBA1 (glucosylceramidase beta 1)
- APOA1 (apolipoprotein A1)
- COG6 (component of oligomeric golgi complex 6)
- TP53 (tumor protein p53)
- CX3CL1 (C-X3-C motif chemokine ligand 1)
- SOAT2 (sterol O-acyltransferase 2)
- GAP43 (growth associated protein 43)
- TF (transferrin)
- PRKN (parkin RBR E3 ubiquitin protein ligase)
- BCR (BCR activator of RhoGEF and GTPase)
- CTSD (cathepsin D)
- ABCA1 (ATP binding cassette subfamily A member 1)
- IL1RN (interleukin 1 receptor antagonist)
- ADM (adrenomedullin)
- C2 (complement C2)
- LAMP1 (lysosome associated membrane protein 1)
- PLS3 (plastin 3)
- CBFB (core-binding factor subunit beta)
- F3 (coagulation factor III, tissue factor)
- NPC1 (NPC intracellular cholesterol transporter 1)
- MSC (musculin)
- FAS (Fas cell surface death receptor)
- CD14 (CD14 molecule)
- FH (fumarate hydratase)
- APOB (apolipoprotein B)
- MUC1 (mucin 1, cell surface associated)
- APOE (apolipoprotein E)
- NPC2 (NPC intracellular cholesterol transporter 2)
- FGF3 (fibroblast growth factor 3)
- NPC1L1 (NPC1 like intracellular cholesterol transporter 1)
- PNLIP (pancreatic lipase)
- MYC (MYC proto-oncogene, bHLH transcription factor)
- ERBB2 (erb-b2 receptor tyrosine kinase 2)
- CD33 (CD33 molecule)
- DBP (D-box binding PAR bZIP transcription factor)
- CRP (C-reactive protein)
- POMC (proopiomelanocortin)
- POR (cytochrome p450 oxidoreductase)
- CA2 (carbonic anhydrase 2)
- BIK (BCL2 interacting killer)
- CR2 (complement C3d receptor 2)
- IL10 (interleukin 10)
- CD4 (CD4 molecule)
- HRAS (HRas proto-oncogene, GTPase)
- SMN1 (survival of motor neuron 1, telomeric)
- INS (insulin)
- TNF (tumor necrosis factor)
- BRCA1 (BRCA1 DNA repair associated)
- LIPA (lipase A, lysosomal acid type)

Gene list: Wolman disease
